Dopamine Synthesis and Release
Homo sapiens, Enrichr library Elsevier Pathway Collection

Set type: genes taking part in a curated pathway
Resource: http://www.transgene.ru/disease-pathways/

Genes (21):
- ITPR1 (inositol 1,4,5-trisphosphate receptor type 1)
- MAOB (monoamine oxidase B)
- CCKAR (cholecystokinin A receptor)
- ALDH2 (aldehyde dehydrogenase 2 family member)
- PLCG1 (phospholipase C gamma 1)
- GNAS (GNAS complex locus)
- VAMP2 (vesicle associated membrane protein 2)
- TPH2 (tryptophan hydroxylase 2)
- DRD2 (dopamine receptor D2)
- PLCB1 (phospholipase C beta 1)
- ALDH1A1 (aldehyde dehydrogenase 1 family member A1)
- DBH (dopamine beta-hydroxylase)
- CCKBR (cholecystokinin B receptor)
- COMT (catechol-O-methyltransferase)
- MAOA (monoamine oxidase A)
- GNAQ (G protein subunit alpha q)
- SLC6A3 (solute carrier family 6 member 3)
- DDC (dopa decarboxylase)
- SLC18A2 (solute carrier family 18 member A2)
- TH (tyrosine hydroxylase)
- TDO2 (tryptophan 2,3-dioxygenase)
